microRNA set: sperm mitochondrial sheath assembly (GO:0120317)
Species: Homo sapiens
Database: miEAA, GO Annotations indirect mature

microRNAs (30):
- hsa-miR-1253
- hsa-miR-1343-5p
- hsa-miR-15a-5p
- hsa-miR-15b-5p
- hsa-miR-16-5p
- hsa-miR-1825
- hsa-miR-186-3p
- hsa-miR-195-5p
- hsa-miR-196a-5p
- hsa-miR-199a-5p
- hsa-miR-199b-5p
- hsa-miR-335-5p
- hsa-miR-371b-3p
- hsa-miR-3925-3p
- hsa-miR-424-5p
- hsa-miR-4469
- hsa-miR-451b
- hsa-miR-4684-5p
- hsa-miR-4728-3p
- hsa-miR-4768-5p
- hsa-miR-483-3p
- hsa-miR-497-5p
- hsa-miR-500b-3p
- hsa-miR-508-5p
- hsa-miR-5197-3p
- hsa-miR-548e-5p
- hsa-miR-6809-3p
- hsa-miR-6833-3p
- hsa-miR-6838-5p
- hsa-miR-939-5p
